Astigmatism
Homo sapiens, DisGeNET, all sources

UMLS: C0004106
Class: Disease or Syndrome

Score 0.1 to 0.3 (123):
CACNA1F TYR CASC15 ARCN1 BBS1 BRCA1 BRCA2 C1QBP CHD3 CHD4 COL9A1 COL9A2 COL9A3 COL11A1 DNAH5 DPYD EGFR ERCC2 ERCC3 ERCC4 FANCA FANCC FANCD2 FANCE FANCB
FANCF FANCG FBN1 GLRB GNAQ GRIN2B GTF2E2 H1-4 H3-3A HARS1 MAG MECP2 MT-TS2 TRIM37 NEUROD2 NFIX GPR143 CHMP1A PCYT1A PDGFRA PTPN11 RAD51 RAD51C TBCE TCF4
TEAD1 TUB CLRN1 VARS1 XRCC2 RNF113A USP9X CDK13 HERC2 AP3D1 ARHGEF2 ECEL1 MAD2L2 CLDN16 KDM5B ARSG EMC1 POGZ PACS2 ADNP VAX2 NIPBL AUTS2 IFT54 UBE2T
ANKRD11 SLC25A24 VSX1 SMARCAL1 WAC MBTPS2 PRRX2 PRMT7 P4HTM PHIP FANCL RFWD3 SETD5 FANCI NPLOC4 MBD5 MFF ARID1B KIDINS220 CC2D2A FANCM PIEZO2 SLC39A8 CCDC28B PALB2
TRIM8 BRIP1 CEP78 CHD6 SLX4 LOXL3 UBE3B CHRDL1 SGSM1 DNAJC21 MPLKIP CLDN19 AFG2A KCNV2 LVRN EBF3 ZDHHC24 BLOC1S3 GTF2H5 MIR184 RNU4ATAC PROX1-AS1 LINC02422

Score below 0.1, mostly text-mined (25):
CYLD, TNMD, MFT2, ART1, ATR, FLVCR2, IGFBP7, MELTF, MT1L, OCA2, PLXNA2, CCL1, CCL21, SFPQ, STAR, TGFB2, THOP1, TWIST1, TYMS, PYCARD, APH1A, CREBZF, FTMT, TMTC3, LINC00273
